Gene set: Pregnancy Complications, Parasitic
Species: Homo sapiens
Database: Harmonizome dataset HuGE Navigator Gene-Phenotype Associations
Set type: phenotype
Association: gene-phenotype associations by automated GWAS curation
Measurement: genetic association by text-mining

Genes (13):
ATP2B4, CHST11, CHST12, CHST13, FCGR2A, FCN2, FLT1, MASP2, MBL2, TLR1, TLR4, TLR9, TP53
